Organism: Schizosaccharomyces pombe
Source: Gene Ontology annotations
Aspect: cellular component
Evidence codes: IDA direct assay

Genes annotated directly (2):
- cdk9 (P-TEFb-associated cyclin-dependent protein kinase Cdk9): part of, IDA PMID:16428435
- pcm1 (mRNA 5'-cap (guanine-N7-)-methyltransferase Pcm1): part of, IDA PMID:16428435

GO term: P-TEFb-cap methyltransferase complex
A protein complex that is formed by the association of positive transcription elongation factor complex b (P-TEFb) with the mRNA capping methyltransferase.
Identifier: GO:0070693
Parent terms: is a nuclear protein-containing complex
